# Sleep disorders

Organism: Homo sapiens
Source: Enrichr library PheWeb 2019
Set type: genes mapped to variants associated with a trait
Resource: http://pheweb.sph.umich.edu/

Genes (24):
FOXP1 ZNF462 ADAMTS18 TMEM200A RNF13 ADAMTS12 SHROOM3 SIX6 RETREG1 C14orf39 PPM1A CBY3 SIX1 SYT4 TNIK ANKUB1 LMAN1 POU3F1 COL25A1 CA10 CDH19 SHC3 CCDC3 SEPTIN6
